# N,N-DIMETHYLFORMAMIDE

Organism: Homo sapiens
Source: DSigDB
Evidence: text mining of abstracts

Genes named with it (3):
- CFB (complement factor B): PMID 24990297, 24496095, 24589502, 24522488, 20387467
- PHETA1 (PH domain containing endocytic trafficking adaptor 1): PMID 23996140, 21463943, 21764964, 23174898, 20387467
- SLC7A1 (solute carrier family 7 member 1): PMID 21820825, 22724013, 23071946, 23071946, 23913710
